# Ada2b (transcriptional Adaptor 2b)

Organism: Drosophila melanogaster
Source: TFLink, small- and large-scale evidence

Targets (1913):
gol, Raf, CG3358, Oseg2, Eh, ras, Ube4B, CG46307, Set2, Aats-lys-RC, Taf4, CG17230, CG5087, Sbf, MFS17, CG45086, Diedel, dre4, Sap130, CG5877, CG5273, vari-RB, l(3)82Fd-RJ, cpo, Sur-8,
mud, fs(1)h, Tsp39D, CG4806, unk, CG31875-RA, CG11873-RA, Sirt2, RpL21, Ak6, CG12986, sordd1, porin, BG:DS00941.11, CG2059, pre-mod(mdg4)-U, RpL23A, Rcd1, sp3, Pdcd4, CG9752, CG14324-RA, RpS10a, Cdc6, CG41623-RA,
CD98hc, dbeta3GnT, bif, Yeti, Vm32E, GlnRS, CG7518, l(2)k14505, Eaf6, PpV, stil, NKAIN, Spf45, geminin, Lim1, Pof, mRpL33, CG15120-RA, CG14903, Nuf2, BcDNA.GH03108, CG3251, Phf7, corn, Not1-RE,
vari, Pfdn5, Unc-115a, inc, CG10898, stwl, CG33958, CG5823, SPoCk, Fatp1, unc-13, da, fuz, Apc, cype, LManI, Ogdh, nuf, Ssl1, MED10, hbs-RB, timeout, Cirl, CG2909, bark,
CG17746, Sema1a, CG6299, betaCOP, CG1607, PlexA, CrebB, mxc, fwd, Rfx-RA, Not1, Mgat2, CG18528, CG10462, Gbeta76C, CG10177, tara, Rnf11, Dis3, lost, RIOK2, CG13398, CG9992, Polr2A, CG6707,
CG31279, CG13501, rdog, Syx16, CG31619-RB, Ltn1, Bug22, mys, Zip102B, mew, Lk6, ATPsynbeta, pre-mod(mdg4)-AD, Aatf, CG11597-RA, eEF5, Gorab, RpS15, Syx1A, CG1074, CG1344, snRNP-U1-70K, 0670, Clamp, wake,
rump, CG31626, BCL7-like, Ric, Art4, Rab30, CG3008, Lint-1, Vps33B, Ntf-2r, neur, CG17327, pzg, mod(mdg4), PDCD-5, RpL22, scyl, gro, Sxl, Myb, CG10283-RB, Cf2, lola, Gp150-RC, CG6962,
for, CG12772-RA, Pus10, pAbp, BcDNA.LD22679, twr, BORCS6, Mvd, vlc, Mfe2, RNASEK, ND-49, CG32061, UQCR-Q, frj, Trim9, CG10565, Rrp42, SCaMC, endos, Pgi, Lac, PRAS40, CG15814, Bet3,
DnaJ-1, CG9175, CG15404, kdn, CG14710, Vav, jog-RB, Pfrx-RA, CG15279, Hsc70-4, mthl14, CG15213, drongo-RC, ORF1, CG15715, Socs36E, Letm1, FucT6, CG9003, Alh, Irk3, Tmem18, Alhambra, hbs, Oda,
RpL36, CG6788, Usp10, CG9988, Appl, RpLP0-like, ATPsynB, Hecw, beat-IIIc, Nup98-96, Sap-r, cact, IntS11, CG8837, Tace, CG14762, jigr1, tko, wkd, unc-13-RB, Tsp42Ee, eIF3d1, Itpr, lace, CG7546,
CG33679-RA, l(3)L1231, l(2)k10201, CG4860, pes, CG14860, CG43072-RA, Iswi, Ubi-p5E, MED26, vas, sina, nrv2, mGluR, Amph, Rpn10, ATPsynE, bt, CG11714, Sf3a1, SpdS, snRNP-U1-C, stc, Arfrp1, LRP1,
CG3626, CG42832, CG33635, Vlet, Mppe, ncd, Fuca, tlk-RC, Ran, pre-mod(mdg4)-V, Gnptab, Bx, sei, ball, CG5913, CG32202, CG11110, dj-1beta, LManII, CG31211, UbcE2H, Ir60b, Cp190, Mnn1, shps,
CG32280, Tpr2, CG3500, CG2701, mRpL13, Sumo, Fkbp39, Anp, Svil, Prp3, CG3902, mip120, CG9902, put-RA, Sry-delta, CG1486, Srg3, RpL23, CG11872-RA, CG7115, CG8195, Bx42, kra, Tim17b1, CG17681-RA,
CG13896, lilli, Rpn6, prage, mbc, CG13599, mrj, Slu7, Fkbp59, Alg-2, kuk, CG10260-RB, Pde11, CG15025, RpS14a, Gbs-70E, Cyfip, CG11523, tzn, PDZ-GEF, Rho1, r-l, brv3, pnt, CG15528,
Acsl-RA, CG12121, mRpL10, spn-B, CG4927, Cks30A, CG42724, CG7386, drongo, CG42389-RG, Ranbp16, mus101-RA, Rab39, 14-3-3epsilon, CG13293, AdipoR, CG43844, LysB, Septin1, RpS27A, PhKgamma, rdgA, CG15435, gus, jet,
pan, jumu, CG10395, hay, CG3918, Dhdds, Prosbeta1, CG34021, Syb, rgr-RA, CG33635-RA, vtd, CG14641, msn, CG32409, tun, CG18766, Bin1, Nup93-1, tna-RB, gzl, Rtnl1, CG3420, CG8173, l(3)82Fd-RG,
ics, CG8176, DPCoAC, CG30389, Keap1, mRpS11, GstO1, THADA, Ccdc85, mnb, CG9304, Dyrk3, TpnC73F, CG31041, Top2, CG6592, Vha16-1, Slip1, NSD, CG42354, Pep, Socs16D, CG4199, sta, drongo-RE,
Jarid2, Asator, D19B, apolpp, dmt, Polr2F, CG1416, CG44286, Jupiter, CG14656-RA, brat, CG30122-RB, Eb1, Dap160, Nrg, Usp16-45, BORCS7, Ide, CG1910, smg, Rpt2, CG17883, CG8281, Strip, RpL38,
l(3)80Fg, PP2A-B'-RK, Cndp2, omd, Dyrk2, Chro, Srrm1, TMS1-RA, Rnp4F, l(3)80Fj, CG14929-RA, CG33111, CG6583, Mgat4a, roq, Trx2, toc-RF, Cnx99A, Maf1, Cip4-RB, bsf, Ald1, Mob4, nemy, CG17328,
E(spl)mbeta-HLH, CG2790, CG30289, CSN6, Asciz, katanin-60-RA, ida, CG45085, Ptip, chn, nero, unc-5, ND-MLRQ, CG5056, ClpP, Slmap, MED4, UbcE2M, CG18343, Hrs, SNRPG, mEFTs, CG7156, wgn, robo1,
RecQ5, CG30380, CG30156, Snp, otk2, pie, Tsen34, Nubpl, c12.2, Wdr62, Nt5c, Pif1, Pka-C1, csw, Zip99C, robo-RB, CG13029, CG12617, BobB, CG31875, CG7120, Rpn8, CG34308, aph-1, Rok,
CG32812, bon, Syx17, CG32019-RC, CG10418, wts, Cortactin, CG11050, PlexB, CG3061, Corp, Dna2, CG12851, fl(2)d, Invadolysin, Gmap, CG2924, Mi-2, CG2889, Orc1, l(3)psg2, l(3)82Fd-RB, Rlip, CG31626-RB, Eglp1,
CG15609-RE, chif, bcd, CG2006, Nacalpha, CG8036, CG5674, put, Prosalpha5, Vamp7, RpL37-1, CG10512-RA, hts, mfrn, CG9674, mtSSB, feo, CG2246, Ufd1, ND-B18, mIF2, CG33632, CG13806, CG6885, Rm62,
RpS4, ca, tant, CG11617, Galphai, EcR, Pli, CG17494-RB, Mkp3, CG33515-RA, GlcAT-S, Rab5, nod, B52, CG41128, Gdap2, Deaf1, ND-20, CG7789, GCS1, U2af38, Megf8, CG4949, CG11362, nmo,
CG13762-RB, spoon, Cals, CG2993, milt, CG14645, Nup37, conv, Hsp60A, dod, stx, ey, CG5180, Etfb, Ire1, Tsp42Ed, pelo, CG42340, Npc2b, Sar1, bwa, scrib, Prosbeta5, pgant10, Arpc2,
Arms, CG5068, dpn, Ndc80, Rtnl1-RD, cno, spen, yki, beta-PheRS, CG31886, CG33260-RC, CG6479, UQCR-14, cos, Rpt4, Serinc, hang, grsm, HisRS, pre-mod(mdg4)-C, HERC2, Ythdc1, bun, Elp2, bbx,
CG10232, Crk, aus, N, CG13531, Sf3b2, Dlic, CG3808, SsRbeta, CG13707, CG12535, CG7227, CG9328, CG32107, Sans, ro, dpr2, anne, jdp, CG42535-RA, Pits, hrm, CG10283, mtd, Vti1a,
RpL41, CG15404-RA, pre-mod(mdg4)-O, Atg1, mei-S332, Myo81F, CG42568, RpS3A, CG33260-RB, RhoGAP19D, RYBP, Kap3, beta4GalNAcTA, rho-7, velo, Galphas, nxf4, klar, spi, arx, Pop1, gw, jvl, AIMP1, CG11138-RC,
His4:CG31611, Eaf, pico, B4, pdgy, CG4853, hpo, CheB93b, Vha55, Uch-L5, CG12159, Chpf, ire-1-RC, Sps1, CG7523, CG3698, Tak1, Sam-S, Bacc, CG7509, dsh, CG5359, pho, Vrp1, Dd,
fax, l(2)k09022, CG3038, zip, loco, CG6602, Eb1-RA, agt, HP1D3csd, phyl, spag, Git, CG13800-RA, Hus1-like, Men-b, spg, colt, mms4, CG5149, CG13955, Non1, RpS9, Meltrin, pre-mod(mdg4)-Y, Prip,
Pss, Khc-73, CG14186, osp, NaPi-III, CG15120, Rad23, Mbs, cana, frtz, Atg5, CG14312, abs, CG32133-RA, RpS10b, CG14795, Su(Tpl), shtd, Dph4, nuf-RB, Tep3, CG12236, ast, HDAC1, icln,
CG33062, psq, cyp33, CG10949, ebi, CG31368, Orc4, PolA2, PMCA, CG15771, CG33977-RA, Tailor, CG42788, Rpp20, Tbc1d15-17, Atpalpha, Pop4, Shc, eIF6, CG34133, CG31064, CG33217, Fmr1, mRpL47, Aps,
GCS2alpha, CalpA, CG9586, alph-RE, Dph2, CG31998-RA, CG34039-RA, Ephrin, CycT, Ripalpha, Gp93, Rab26, unc-119, CG9626, CoRest, mldr, BTBD9, Mkk4, grh, CG7011, CG8810, AnxB9, Cdk2, MED25, Afti,
Gk2, CG14324, PolI, Spf30, RpL28, CG33679, tex, Chchd2, Jon65Ai, Acsx2, Gp150, vls, Notum, Asx, Zyx, CG8818, CG7987, Diap2, TfIIA-S, nrm, gpp, Pms2, Snx3, Cip4, Npl4,
RpS5a, CG6878, CG8298, DUBAI, Mhcl, CG6465, CG5828, Trissin, CG6428, Gen, CycD, Ubc6, Fur1, egl, Pur-alpha, Ras64B, gs, Try29F, sgll, Mat1, CG8839, Rif1, Zmynd8, CG3104, CG31998,
DnaJ-60, Nf-YB, CG17681, CG6470, uzip, Kdm4B, Moe, SKIP, grnd, Oatp30B-RC, I-2, eIF1, CtsL4, CG4338, CG10512, CG9344, obe, roh, Ugt36A1, mus101, CG8569, Anp32a, RpL35, RpL13A, SecS,
CG11980, ave, CG8671, stg, emc, bt-RA, nop5, CG1360, kibra, jagn, Fsn, Jra, Ubi-p63E, scramb1, CAHbeta, Cpsf160, Teh1, Creld, myo, CG42321-RH, smo, CG31637, CG13912, CG31041-RA, TfIIB,
CG11593, Tim17b, Pp1-87B, Inx3, tai, COX5B, CG12849, Med, Pi3K68D, beat-Ia, Tmx3, CG2321, cnn, Oatp30B, Gtpx, Nopp140, pita, Pglym78, Dok, plexA-RB, Tdg, ena, fz3, mRpS16, CG14414,
eff, sowah, CheA56a, CG10516, alphaTub84B, heix, Src64B, kug, Eph-RC, VhaAC45, Btk, mRpL9, Pink1, SCCRO3, Larp7, Usp2, CG30387-RG, MTF-1, Mps1, Agpat4, CG13917, pkaap, CG10332, trn, Trp1,
raw, Myo31DF, Prx5, CG12863-RA, SamDC, NaCP60E, toy, raskol, CG9300, Dpm3, cg-RF, l(3)82Fd-RM, Chd3, l(3)82Fd-RN, Oatp74D, Atg4b, SNF4Agamma, Piezo, Act42A, CG1809, CG1142, Rbfox1, Dyb-RC, CG43658, Roc2,
RpS19a, RpS21, norpA, C3G, lds, tsr, CG30051-RC, Sara, c12.1, AspRS, nocte, CG13339-RA, Reg-2, CG13560, tud, Akap200, gukh, Hs6st, CG31493, mod, Caf1-180-RB, CG46311, Plp, RpS27, Nt5a,
Sgs3, Abp1, Chchd3, lin, goe, Osi8-RA, puc, CG8249, CG17002, nolo, Sin3A, CG9216, Pgant4, RpL34b, Not3, Iru, Ufl1, Fas1, Ulp1, svr, CG34001-RA, g, Top3beta, P5cr-2, del,
MESK2, Frl, Socs16D-RA, Lnk, CG31279-RB, r, DCTN3-p24, Naxe, RpS23, MED21, CG33203, CG15160, Hacl, CG34290, udd, RecQ5-RB, Camta, CG12863, CG17078, Alh-RI, Hacd2, RpL3, mRpL22, Mef2, CG13625,
CG3847, RpS14b, Ziz, Top1, Pepck, CG10445, Acbp1, Unc-76, Lnpk, Snx21, Task6, Secp43, sas, rdgBbeta, Bicra, SelR, Tgi, Osi8, Pi4KIIIalpha, NFAT, e(y)3, Rala, VhaAC39-2, bmm, PP2A-B'-RC,
alpha-Cat, kis-RC, twit, wapl, RecQ4-RA, Rfx, RpL10Ab, Rack1, Pi4KIIalpha, Grp170, Oat, CG44249, Brr2, Acsx1R, Remo, Rab14, Stip1, side-II, Ent1, pre-mod(mdg4)-AE, CG12112, rtv, Ercc1, CG18659, TAF1B,
Ns1, eIF4B, Chrac-14, Syx7, CG15517, CG2310, ec, Kdm2, alpha-Man-Ia, Rabex-5, Taf1, 14-3-3zeta, Gef26-RC, lin-52, CG12081, CG6001, CG11597, Csp, CG12054, RhoGAP54D, Atg8a, wcy, CG31798, CG32782-RC, MBD-R2,
Vsp37A, CG11030, CG42536, CG32955, Rab2, pre-mod(mdg4)-E, sxc, Cyp6a16, sced, CG8642, CG17490, Mtmr6, RecQ4, pbl, CG5114, CG33047, Taf9, CG13689, CG3407, Tim23, Spec2, chico, pr, CG13893, CG9018,
CG15877, CG8366, CG42536-RA, CG34021-RA, CG12010, CG4970, MED6, Ccdc114, Tis11, CG42507, Sec10, Nelf-A, ACXD, Mybbp1A, mRpL2-RA, Nepl8, Setx, Ugt303B2, CG4278, CG31367-RA, Hakai, Tpst, rig, Dhc64C, Spt20,
RabGGTa, CG9098, CG11870-RC, Klp98A, prel, sba, IM18, RpL7, Sulf1, CycE, l(3)72Dn, CG4630, RpL17, mxc-RA, CG32016-RC, CG18065-RA, kis, Vml, RpS30, CG33228, mRpL2, Clic, CG12974, CG9030, CG3651,
Cadps, RpS11, vtd-RA, CG43163, Wdr24, fs(1)Yb, CG17370-RC, CycB, COX6B, CG42535, Pi4KIIalpha-RB, Cpr, skd, CkIIalpha-i3, Akt, tub, px, CG14647, Trl, Etf-QO, CG4238, Dmtn, bys, Sbds, eIF2gamma,
e(r), Lrr47, CG5515, UQCR-11, CG9380, CG40045, CG11076, Sdc, Spag1, LeuRS-m, CG43293, IFT52, CG10366, Hers, Mms19, Arl4, ND-B8, Fancm, CG10353, RpS28a, ppk29, Pop2, Dhx15, pre-mod(mdg4)-X, mam,
CG10602, LanB2, CG4239, Wdfy2, Actbeta, ND-AGGG, Rsbp15, G9a, Caper, CheB93b-RA, Rlb1, if, Rpt6, cass, CG8675, ATPsynF, CASK, CG14235-RA, Pkc98E, Fer3, dia, CG6425, CG6023, Naus, Art7,
Ras85D, Golgin97, AMPKalpha, RpS15Aa, Pdp, Pfrx, CG10026, Ugt316A1, Kebab, eIF3a, rdx, cindr, CG6983, CycA, cta, Acox3, CG13484, RpL15, Glys, Pal1, mib1, CG15744-RA, Su(var)3-9, SREBP, Papst2,
Chi, rgr, RpL10, scf, Ero1L, Spn28Db, CG6294, Dhc36C, Hmt4-20, Mtpalpha, CheB93a, CG7692, gbb, Thd1-RA, CtsL1, Nmda1, PAN2, bib, Nhe3, unc, hppy, cni, Slik, RpS29, Galphaq,
Haspin, Atg18b, CG11964, Tsp86D, Rcd1-RC, CG7824, eIF4G2, CG6843, RpL5, kek4, CG5989, Snx27, Axn, SMC2, CG33272, CG12075, TER94, ush, CG32763-RA, Trp1-RB, Argk2, TfIIEalpha, Smyd4-4, CycG, larp,
beat-Ia-RA, Dpit47, MYPT-75D, Dscam1, Np, jet-RA, CG7148, CG32306-RD, Atox1, Tlk, Rcd5, CG1998, CG14326, prtp, Spt7, Dp, CG34001, Utx, CG1738, Vps11, Tfb1, pre-mod(mdg4)-W, CG32705, cmet, CG40045-RA,
SkpA, CG10098, wuho, BcDNA.GH08789, Gga, mahj, regucalcin, CG6040, CG17689-RA, Rpn1, CG13560-RA, ifc, S, RFeSP, CG14321, Acsl, CG8927, Buffy, CG11608-RA, CG16903, Rubicon, Alr, Rhau, La2, Prosalpha3,
NdufV3, CG33177, Rca1, ytr, SmD3, RhoBTB, CG42268, Asph, CG34054, mld-RA, CG10139, Fis1, CG5346, Sfxn2, d4, bam, mad2, Gnf1, NijB, Bka, CG13949, RpL26, RpL30, mRpS6, Uba5,
CG8064, mus301, CG10874, Kat60, Mrgn1, CG33232-RA, cib, His2Av, CG9107, alien, step, Naa80, LysRS, CG32425, CG32107-RA, trbd, dgt3, CG34348, Ip259, Baldspot, SelG, Mbs-RA, CG10600, esc, CG7785,
UQCR-C2, Prosap, wrd, CG17735-RB, Pop5, CG33626, sktl, Cdep, eIF4E1, DAAM, BthD, PAPLA1, kis-RA, CG33465, htk, CG32194, Rab18, Toll-6, Nadk1b, CG13339, Pc, BOD1, foi, Sox102F, Ncoa6,
ctrip, Irc, wac, Uck, Adf1, PhKgamma-RA, sra, mts, CG8861, D19A, CG17219, CG8765, Larp4B, tai-RA, PAN3, RhoGAPp190, CG16804, Roe1, Tm2, CG4293, pros, Pomp, CG8066, pds5, Nuak,
CG31729, retm, RpL19, Rop, Polr2H, Su(dx), aqz, CG10874-RB, CG10465, Kdm3, CG17454-RA, E(Pc), pre-mod(mdg4)-AA, CG44194, CG3776, Cul4, rictor, Ctr9, kmr, Plod, pre-mod(mdg4)-AB, CG6282, RpL36A, CG34033, px-RC,
Zip89B, bel, NANS, CG31141, CG1943, Crtc, pths, Boot, kuk-RB, CG13220, CG42353, Orai, CG12010-RB, spin, Hydr1, CG17855, CG14965, CG10353-RD, l(3)73Ah, TAF1C-like, CG8132, neb, CG30428, maf-S, RpS8,
Atg13, nudC, ana3, arr, CG11882, PolA1, Dis3-RA, Mpcp2, bdg, Ehbp1, Eip63E, CG14762-RA, Actn3, ASPP, v, yrt, Jasper, mus201, CG8788, PCNA2, Cdc27, Ssadh, CG5946, Mvl, Thor,
flfl, nudE, kuz, Fib, CG45087, CG9399, CG18659-RA, pre-mod(mdg4)-N, Rpn13, stmA, tw, alt, CG3548, Fam92, CG11983, Cct5-RB, Uba1, vimar, Caf1-180, Trf4-1, msps, yata, unc-13-RC, trx, Usp7,
mthl9, Pus1, H, Upf1, CG32920, Diap1, Hibch, CG42495, Eph, crp, ck, ATPsyngamma, Mlc-c, Alg3, RhoGAP93B, dco, toc, Zdhhc8, CG1677, Dyb, rl, CG11360, QIL1, dmrt93B, Hrb87F,
Egfr, E3, CG4041, CCT5, Pdi, Mfap1, CG15536, AnxB11, Rpt4-RA, Prosbeta3, fs(1)N, CG15514, CG42806-RB, CG31064-RE, Eb1-RF, HINT1, Yif1, CG32019-RD, RpL27A, CG8677, Ank, Arf4, InR, Abl, fzy,
dgo, Alp1, alc, sli, RhoGEF3, Sirup, CG8026, Dlg5, CG13192, CG6094, CG17544, CaMKII, Drp1, ida-RA, krz, how, Slh, Pgant5, CG10011, CG41099, Hsp83, CG3040, CG31123, Hcf, eag,
Wnk, Mtp, MED19, fal, CG1103, Doa, Usp1, CG12617-RA, CG33170-RA, Ndf, Spc25, eas, cg, Gprk1, tej, muc, MAN1, ATPsynC, MCU, Usp47, crok, CG34345, PRL-1, Sc2-RA, Coq2,
PIG-Wb, sw, CG11608, Cul5, TfIIS, CG33932, BcDNA, l(3)82Fd-RQ, T48, Skp2, l(2)34Fd, Galk, Set, Gem3, CG11699, CG13365, CG13087-RA, GstD11, Vrp1-RE, RpL14, regucalcin-RD, Hml, CG11444, CG5819, Nelf-E,
CG10171, CG3436, BcDNA:LD21794, EndoGI, ced-6, SPoCk-RC, tefu, Nhe2, Nipped-A, CkIIalpha, Sting, Nsf2, Srp54k, CG34033-RA, mthl1, Sgt1, CG11859-RA, Tdrd3, CG42313-RA, CG12159-RA, Ubr1, msb1l, Plc21C, Ptp10D, SkpB,
Gyc76C, Reph, Neb-cGP, CG6833, CG1492, CG9171, lectin-28C, CG33465-RB, RpL8, CG31928, Herc4, c11.1, Axud1, trn-RA, lectin-22C, ABCD, AP-2alpha, RpS17, Sc2, lobo, Gale, FoxK, D12, alph, Idh3a,
CG30122, skpB-RA, Gug, RpS12, Nup205, eIF2Bdelta, STUB1, NHP2, Nipped-B, EDTP, Rrp5, RN-tre, Adar, SLIRP2, Rab35, CG40451-RA, Dbp80, msl-1, cal1, shot, wap, CG6791, HisCl1, prd1, CG3009,
lin-28, Rcd-1, CG1648, CG33228-RA, CG4174, E(bx), Cad87A, 4E-T, scaf6, Cys, scra, Paip2, l(2)not2, Reck, RhoU, hiw, CG42775-RA, dlp, CG14464, CG31100, Hr39, gudu, SppL, Cul1, Gpat4,
stl, Tsp96F, mRpL1, Duba, CG10286, emb, waw, CG6928, CG15445, Rcc1, Afg3l2, cnc, mRpL4, PTP-ER, CG11247, CG14321-RA, tna, CG3085, bug, Nf-YA, oaf, Fibp, mld, Mcm7, CG34054-RA,
RpS6, solo, Obp99b, pod1, pea, CG1812, DIP2, CG17337-RA, glec, RpS7, CG9577, mbc-RA, tgo, ecd, Tm1, CG42680, Calr, CG33170, ATP8A, modSP, CG15747, eEF1alpha1, CG11756, Nemp, CG9875,
dikar, dmpd, NTPase, hoip, mtgo, mdy, BNIP3, RpL35-RA, CG4360, NAT1, nej, BcDNA.GH04637, CG7707
